# TG(20:4(5Z,8Z,11Z,14Z)/24:0/22:6(4Z,7Z,10Z,13Z,16Z,19Z))

Organism: Homo sapiens
Source: Harmonizome dataset HMDB Metabolites of Enzymes
Set type: metabolite
Association: protein-metabolite associations by manual literature curation
Measurement: association by literature curation

Genes (34):
APOA1, APOA4, APOA5, APOB, APOC3, APOE, CD36, CEL, CES1, CETP, CPT1A, CPT1B, CPT2, DGAT1, DGAT2, LIPA, LIPC, LIPE, LIPF, LIPG, LPL, MGLL, MOGAT1, MOGAT2, MOGAT3,
MTTP, P4HB, PLB1, PNLIP, PNLIPRP1, PNLIPRP2, PNPLA3, PNPLA4, SLC27A1

Link: http://www.hmdb.ca/metabolites/HMDB54087
